TTC12 (Homo sapiens): relations recorded in curated interaction databases

TTC12 interacts with AIRIM (IntAct/BioGRID) [PMID 32296183]; ALDH3A2 (BioGRID) [PMID 33961781]; CDC42 (BioGRID) [PMID 31478661]; DNA2 (BioGRID) [PMID 33961781]; EFNB1 (BioGRID) [PMID 33961781]; FAS (BioGRID) [PMID 34917906]; H1-2 (IntAct/BioGRID) [PMID 30021884]; HNRNPL (BioGRID) [PMID 28611215]; HPCAL4 (IntAct/BioGRID) [PMID 25416956]; MIPOL1 (IntAct/BioGRID) [PMID 25416956, 26871637]; MUL1 (BioGRID) [PMID 33961781]; NAT14 (BioGRID) [PMID 33961781]; PAK1 (IntAct) [PMID 32814053]; PCM1 (IntAct/BioGRID) [PMID 26638075]; RET (BioGRID) [PMID 26638075]; SIGLECL1 (IntAct/BioGRID) [PMID 28514442, 33961781]; VIRMA (BioGRID) [PMID 29507755].